# regulation of neuroblast proliferation

Organism: Homo sapiens
Source: miEAA, miRPathDB GO Biological process mature

microRNAs (5):
- hsa-miR-10b-5p
- hsa-miR-140-5p
- hsa-miR-150-3p
- hsa-miR-223-3p
- hsa-miR-744-5p
